Organism: Mus musculus
Source: miEAA, GO Annotations indirect mature

microRNAs (33):
- mmu-miR-541-5p
- mmu-miR-362-5p
- mmu-miR-3064-3p
- mmu-miR-380-3p
- mmu-miR-324-3p
- mmu-miR-93-5p
- mmu-miR-692
- mmu-miR-17-5p
- mmu-miR-297a-5p
- mmu-miR-3058-5p
- mmu-miR-30e-5p
- mmu-miR-425-5p
- mmu-miR-693-5p
- mmu-miR-20a-5p
- mmu-miR-340-3p
- mmu-miR-665-3p
- mmu-miR-421-5p
- mmu-miR-106a-5p
- mmu-miR-3470a
- mmu-miR-34b-5p
- mmu-miR-26a-5p
- mmu-miR-223-3p
- mmu-miR-142a-3p
- mmu-miR-340-5p
- mmu-miR-149-5p
- mmu-miR-451a
- mmu-miR-335-5p
- mmu-miR-181a-5p
- mmu-miR-9-5p
- mmu-miR-24-3p
- mmu-miR-142a-5p
- mmu-miR-138-5p
- mmu-miR-15a-5p

microRNA set: mitophagy (GO:0000423)
